Organism: Danio rerio
Source: Alliance of Genome Resources disease annotations
Evidence codes: IC inferred by curator; IEA electronic annotation

Associated genes (18):
- agtr1b (angiotensin II receptor, type 1b): marker via orthology, IEA based on Agtr1a (Rno)
- agtr2 (angiotensin II receptor, type 2): implicated via orthology, IEA based on Agtr2 (Rno)
- apoea (apolipoprotein Ea): implicated via orthology, IEA based on Apoe (Rno)
- apoeb (apolipoprotein Eb): implicated via orthology, IEA based on Apoe (Rno)
- hbegfa (heparin binding EGF like growth factor a): implicated via orthology, IEA based on HBEGF (Hsa)
- hbegfb (heparin binding EGF like growth factor b): implicated via orthology, IEA based on HBEGF (Hsa)
- il1b (interleukin 1, beta): implicated via orthology, IEA based on Il1b (Rno)
- inf2 (inverted formin 2): implicated, IC PMID:26086034
- mmp9 (matrix metallopeptidase 9): marker via orthology, IEA based on Mmp9 (Rno)
- pla2g7 (phospholipase A2, group VII (platelet-activating factor acetylhydrolase, plasma)): implicated via orthology, IEA based on PLA2G7 (Hsa)
- plekha7a (pleckstrin homology domain containing A7a): implicated via orthology, IEA based on Plekha7 (Rno)
- plekha7b (pleckstrin homology domain containing A7b): implicated via orthology, IEA based on Plekha7 (Rno)
- pparg (peroxisome proliferator-activated receptor gamma): implicated via orthology, IEA based on Pparg (Rno)
- rgs2 (regulator of G protein signaling 2): marker via orthology, IEA based on Rgs2 (Rno)
- rnls (renalase, FAD-dependent amine oxidase): marker via orthology, IEA based on Rnls (Rno)
- serpine1 (serpin peptidase inhibitor, clade E (nexin, plasminogen activator inhibitor type 1), member 1): marker via orthology, IEA based on Serpine1 (Rno)
- shc1 (SHC (Src homology 2 domain containing) transforming protein 1): implicated via orthology, IEA based on Shc1 (Rno)
- spp1 (secreted phosphoprotein 1): marker via orthology, IEA based on Spp1 (Rno)

Further genes annotated to more specific terms (54):
actn1, actn2b, actn3a, actn3b, actn4, actr3, agt, angpt2a, anln, anln2, anxa5a, anxa5b, apol1, apold1a, apold1b, ccl35.1, ccl35.2, cd2ap, cmasa, cmasb, crb2a, crb2b, hspb1, lipca, lpla,
ly6m5, mmp2, myo1ea, myo1eb, myo9aa, myo9ab, nphs2, nr3c1, pax2a, pax2b, pias1b, plce1, ppp3ca, ppp3cb, rap1gapa, rap1gapb, shha, shhb, srgap1a, srgap1b, tmem63c, tnfaip2a, tnfaip2b, trim8a, trim8b,
trpc6a, trpc6b, vldlr, vwf

Disease: glomerulosclerosis
A glomerulonephritis that is characterized by hardening of the glomerulus in the kidney.
Identifier: DOID:0050851
Parent terms: is a renal fibrosis; is a glomerulonephritis
Child terms with annotated genes: focal segmental glomerulosclerosis (60)
